Gene list: sleep apnea, obstructive
Species: Homo sapiens
Database: Harmonizome dataset GAD Gene-Disease Associations
Set type: disease
Association: gene-disease associations curated from genetic association studies
Measurement: genetic association by data aggregation from genome-wide association and other genetic association studies

Genes (58):
PMP22, HTR3A, CYBA, MSX1, EDNRA, FGFR3, BDNF, GGT1, ECE1, TNF, LEPR, LPL, HTR3B, ACE, GNB3, EDN3, GABBR1, HTR1B, RET, MSX2, HTR3C, HIF1A, SERPINE1, FGFR1, HTR2C,
TCOF1, IL1B, NDN, ASCL1, IL6, MC4R, ADRA1B, MTHFR, HTR3D, GDNF, CRP, UCP3, ADRB2, APOE, ADRB1, EDN1, HTR3E, NOS3, SLC6A4, IRS1, HCRTR2, ADRA2A, MC3R, CCKAR, FGFR2,
TGFBR1, INSIG2, UCP2, PHOX2B, SHH, HTR2A, LEP, PTCH1
